Disease: spermatogenic failure 63
Species: Saccharomyces cerevisiae S288C
Database: Alliance of Genome Resources disease annotations
Description: A spermatogenic failure characterized by male infertility due to severe oligozoospermia with markedly reduced progressive sperm motility that has material basis in homozygous or compound heterozygous mutation in the RPL10L gene on chromosome 14q21.2.
Identifier: DOID:0112356
Synonyms: SPGF63
Parent terms: is a autosomal recessive disease; is a spermatogenic failure
Evidence codes: IEA electronic annotation

Associated genes (1):
- RPL10 (60S ribosomal protein uL16 RPL10): implicated via orthology, IEA based on RPL10L (Hsa)
